# primary ciliary dyskinesia 53

Organism: Xenopus laevis
Source: Alliance of Genome Resources disease annotations
Evidence codes: IEA electronic annotation

A primary ciliary dyskinesia characterized by randomization of the left-right body asymmetry and respiratory symptoms that has material basis in homozygous mutation in the CLXN gene on chromosome 8q11.

Associated genes (1):
- clxn.S (calaxin S homeolog): implicated via orthology, IEA based on CLXN (Hsa)

Identifier: DOID:0070766
Synonyms: CILD53
Parent terms: is a autosomal recessive disease; is a primary ciliary dyskinesia
